Organism: Homo sapiens
Source: Gene Ontology annotations
Aspect: biological process
Evidence codes: IBA biological aspect of ancestor; IDA direct assay; IEA electronic annotation; IMP mutant phenotype; ISS sequence or structural similarity; NAS non-traceable author statement; TAS traceable author statement

Genes annotated directly (26):
- AP2A1 (adaptor related protein complex 2 subunit alpha 1): involved in, TAS PMID:12121421; IMP PMID:22262466; IDA PMID:23676497; NAS PMID:29184887; 2 more
- AP2A2 (adaptor related protein complex 2 subunit alpha 2): involved in, TAS PMID:12121421; IMP PMID:22262466; IDA PMID:23676497; NAS PMID:29184887; 2 more
- AP2B1 (adaptor related protein complex 2 subunit beta 1): involved in, TAS PMID:12121421; IDA PMID:23676497; NAS PMID:29184887; IBA; 1 more
- AP2M1 (adaptor related protein complex 2 subunit mu 1): involved in, TAS PMID:12121421; IDA PMID:23676497; NAS PMID:29184887; IDA PMID:31104773; 1 more
- AP2S1 (adaptor related protein complex 2 subunit sigma 1): involved in, TAS PMID:12121421; NAS PMID:29184887; IEA
- ARHGEF37 (Rho guanine nucleotide exchange factor 37): involved in, IDA PMID:30926623
- CANX (calnexin): involved in, ISS; IEA
- CLTA (clathrin light chain A): involved in, NAS PMID:30975920; IBA
- CLTB (clathrin light chain B): involved in, NAS PMID:30975920; IBA
- CLTC (clathrin heavy chain): involved in, IMP (has input LRP1; occurs in brain endothelium; has input APP; occurs in brain endothelium; occurs in basolateral plasma membrane) PMID:26005850; NAS PMID:30975920
- DLL1 (delta like canonical Notch ligand 1): involved in, ISS
- DNAJC6 (DnaJ heat shock protein family (Hsp40) member C6): involved in, IMP PMID:18489706; ISS; IBA; IEA
- FCHO1 (FCH and mu domain containing endocytic adaptor 1): involved in, IMP PMID:20448150; IMP (occurs in clathrin-coated pit) PMID:32098969; IBA; IEA
- FCHO2 (FCH and mu domain containing endocytic adaptor 2): involved in, IMP PMID:20448150; IMP PMID:21762413; IBA; IEA
- FCHSD2 (FCH and double SH3 domains 2): involved in, IMP PMID:29887380; IBA
- FNBP1L (formin binding protein 1 like): involved in, IDA PMID:20730103; IBA
- GAK (cyclin G associated kinase): involved in, IMP PMID:16155256; IMP PMID:18489706; IBA; IEA
- INPP5F (inositol polyphosphate-5-phosphatase F): involved in, ISS; IEA
- LMBRD1 (LMBR1 domain containing 1): involved in, ISS; IEA
- MAGI2 (membrane associated guanylate kinase, WW and PDZ domain containing 2): involved in, ISS
- PICALM (phosphatidylinositol binding clathrin assembly protein): involved in, IMP PMID:22952941; IMP PMID:24577224; IMP (has input LRP1; occurs in brain endothelium; has input APP; occurs in brain endothelium; occurs in basolateral plasma membrane) PMID:26005850; IEA; 1 more
- PIP5K1C (phosphatidylinositol-4-phosphate 5-kinase type 1 gamma): involved in, TAS PMID:19889969
- SCYL2 (SCY1 like pseudokinase 2): involved in, IDA (part of receptor internalization) PMID:19643732
- SGIP1 (SH3GL interacting endocytic adaptor 1): involved in, IEA
- SLC9B2 (solute carrier family 9 member B2): involved in, IEA
- SNAP91 (synaptosome associated protein 91): involved in, IEA; IBA

Genes annotated directly: involved in, IBA (9):
ENTHD1, EPN1, EPN2, EPN3, GAS7, GPR107, MYCBPAP, STON1, STON2

Complexes and other annotated entities (5):
- Clathrin, endocytosis-mediating complex, CLTA-CLTB mixed lattice variant: involved in, NAS PMID:30975920
- Clathrin, endocytosis-mediating complex, CLTA variant: involved in, NAS PMID:30975920
- Clathrin, endocytosis-mediating complex, CLTB variant: involved in, NAS PMID:30975920
- AP-2 Adaptor complex, alpha2 variant: involved in, NAS PMID:29184887
- AP-2 Adaptor complex, alpha1 variant: involved in, NAS PMID:29184887

Further genes annotated to more specific terms (7):
- ITSN2 (intersectin 2)
- ITSN1 (intersectin 1)
- ITGA4 (integrin subunit alpha 4)
- SYNJ1 (synaptojanin 1)
- HSPA8 (heat shock protein family A (Hsp70) member 8)
- DNM1 (dynamin 1)
- SIGLEC1 (sialic acid binding Ig like lectin 1)

GO term: clathrin-dependent endocytosis
An endocytosis process that begins when material is taken up into clathrin-coated pits, which then pinch off to form clathrin-coated endocytic vesicles.
Identifier: GO:0072583
Synonyms: clathrin coated pit-dependent endocytosis; clathrin-mediated endocytosis; CME
Parent terms: is a receptor-mediated endocytosis
Child terms with annotated genes: clathrin coat disassembly (7); clathrin-dependent endocytosis of virus by host cell (1); clathrin coat assembly involved in endocytosis (1); clathrin-dependent synaptic vesicle endocytosis (2); clathrin-dependent extracellular exosome endocytosis (1)
